GO term: positive regulation of protein secretion
Species: Homo sapiens
Database: Gene Ontology annotations
Description: Any process that activates or increases the frequency, rate or extent of the controlled release of a protein from a cell.
Identifier: GO:0050714
Synonyms: up regulation of protein secretion; up-regulation of protein secretion; upregulation of protein secretion
Parent terms: is a regulation of protein secretion; is a positive regulation of protein transport; is a positive regulation of secretion by cell
Regulates: positively regulates protein secretion
Child terms with annotated genes: positive regulation of insulin secretion (82); positive regulation of Wnt protein secretion (4); positive regulation of adiponectin secretion (3); positive regulation of renin secretion into blood stream (2); positive regulation of prolactin secretion (2); positive regulation of matrix metallopeptidase secretion (3)
Aspect: biological process
Evidence codes: IBA biological aspect of ancestor; IC inferred by curator; IDA direct assay; IEA electronic annotation; IMP mutant phenotype; ISS sequence or structural similarity; NAS non-traceable author statement; TAS traceable author statement

Genes annotated directly (43):
- APBB1 (amyloid beta precursor protein binding family B member 1): involved in, TAS (has input APP; has input APP) PMID:12153398
- MIR199B (microRNA 199b): involved in, ISS (regulates transport of JAG1)
- CD33 (CD33 molecule): involved in, IMP (has input MAPT; occurs in embryonic cell (metazoa)) PMID:27044754
- ACHE (acetylcholinesterase (Yt blood group)): involved in, TAS PMID:11283752
- FGG (fibrinogen gamma chain): involved in, IDA (has input VWF; occurs in endothelial cell) PMID:19193866
- DNM1L (dynamin 1L): involved in, IDA PMID:9570752
- CD2AP (CD2 associated protein): involved in, IMP (has input MAPT; occurs in embryonic cell (metazoa)) PMID:27044754
- TGFB3 (transforming growth factor beta 3): involved in, IDA PMID:18505915; IEA
- GOLPH3 (golgi phosphoprotein 3): involved in, IMP PMID:23345592; IEA
- EXPH5 (exophilin 5): involved in, IMP PMID:19966785
- ANKRD1 (ankyrin repeat domain 1): involved in, IMP (occurs in metanephric podocyte) PMID:17239933
- TGFB2 (transforming growth factor beta 2): involved in, IDA PMID:18505915; IEA
- ARF6 (ARF GTPase 6): involved in, IMP (has input MAPT) PMID:27044754
- IL1A (interleukin 1 alpha): involved in, IMP (part of articular chondrocyte) PMID:9564845
- APBB3 (amyloid beta precursor protein binding family B member 3): involved in, IDA (has input APP; has input APP) PMID:12153398
- UNC13B (unc-13 homolog B): involved in, IDA (part of cellular response to glucose stimulus) PMID:19641095
- IER3IP1 (immediate early response 3 interacting protein 1): involved in, IMP PMID:33122427; IBA
- ANG (angiogenin): involved in, IDA PMID:2646638; ISS
- PPIA (peptidylprolyl isomerase A): involved in, IMP PMID:21711559
- MYH10 (myosin heavy chain 10): involved in, IMP PMID:20603131
- ADAM9 (ADAM metallopeptidase domain 9): involved in, IDA (has input MMP9) PMID:17704059
- ABCG1 (ATP binding cassette subfamily G member 1): involved in, IDA (regulates transport of APP) PMID:17293612
- TMED10 (transmembrane p24 trafficking protein 10): involved in, IMP PMID:32272059; IEA
- FRMD4A (FERM domain containing 4A): involved in, IMP (has input MAPT; occurs in embryonic cell (metazoa)) PMID:27044754
- PPID (peptidylprolyl isomerase D): involved in, IMP PMID:21711559
- VEGFC (vascular endothelial growth factor C): involved in, IEA
- IL13 (interleukin 13): involved in, IEA
- BMP6 (bone morphogenetic protein 6): involved in, NAS (has input TNFRSF11B; has input SPP1) PMID:15516325
- INS (insulin): involved in, IBA
- ADAM8 (ADAM metallopeptidase domain 8): involved in, IC PMID:17548643
- ATP13A2 (ATPase cation transporting 13A2): involved in, IMP (has input SNCA) PMID:25392495
- TGFB1 (transforming growth factor beta 1): involved in, IDA PMID:18505915; IEA
- MYO18A (myosin XVIIIA): involved in, IMP PMID:23345592
- PLA2G1B (phospholipase A2 group IB): involved in, TAS PMID:17981679
- ADORA2A (adenosine A2a receptor): involved in, IEA
- TREM2 (triggering receptor expressed on myeloid cells 2): involved in, IMP (has input MAPT; occurs in embryonic cell (metazoa)) PMID:27044754
- GOLPH3L (golgi phosphoprotein 3 like): involved in, IMP PMID:23345592; IEA
- POFUT4 (protein O-fucosyltransferase 4): involved in, IDA PMID:39775168; IEA
- SYTL4 (synaptotagmin like 4): involved in, IMP PMID:19966785
- POFUT3 (protein O-fucosyltransferase 3): involved in, IDA PMID:39775168; IEA
- FGA (fibrinogen alpha chain): involved in, IDA (has input VWF; occurs in endothelial cell) PMID:19193866
- FGB (fibrinogen beta chain): involved in, IDA (has input VWF; occurs in endothelial cell) PMID:19193866
- IGF1 (insulin like growth factor 1): involved in, IMP (part of articular chondrocyte) PMID:9564845

Further genes annotated to more specific terms (95):
- AACS (acetoacetyl-CoA synthetase)
- ABAT (4-aminobutyrate aminotransferase)
- ABCC8 (ATP binding cassette subfamily C member 8)
- ACSL4 (acyl-CoA synthetase long chain family member 4)
- ADCY8 (adenylate cyclase 8)
- ALDOA (aldolase, fructose-bisphosphate A)
- ARRB1 (arrestin beta 1)
- BAD (BCL2 associated agonist of cell death)
- BAIAP3 (BAI1 associated protein 3)
- BLK (BLK proto-oncogene, Src family tyrosine kinase)
- BSG (basigin (Ok blood group))
- C1QTNF3 (C1q and TNF related 3)
- C2CD2L (C2CD2 like)
- CACNA2D1 (calcium voltage-gated channel auxiliary subunit alpha2delta 1)
- CACNG4 (calcium voltage-gated channel auxiliary subunit gamma 4)
- CAMP (cathelicidin antimicrobial peptide)
- CAPN10 (calpain 10)
- CARTPT (CART prepropeptide)
- CASR (calcium sensing receptor)
- CD38 (CD38 molecule)
- DOC2B (double C2 domain beta)
- DYNLL1 (dynein light chain LC8-type 1)
- EFNA5 (ephrin A5)
- F2RL1 (F2R like trypsin receptor 1)
- FFAR1 (free fatty acid receptor 1)
- GCG (glucagon)
- GCK (glucokinase)
- GHRL (ghrelin and obestatin prepropeptide)
- GIPR (gastric inhibitory polypeptide receptor)
- GLUD1 (glutamate dehydrogenase 1)
- GNAS (GNAS complex locus)
- GPER1 (G protein-coupled estrogen receptor 1)
- GPLD1 (glycosylphosphatidylinositol specific phospholipase D1)
- GPRC6A (G protein-coupled receptor class C group 6 member A)
- HCAR2 (hydroxycarboxylic acid receptor 2)
- HLA-DRB1 (major histocompatibility complex, class II, DR beta 1)
- HNF1A (HNF1 homeobox A)
- IRS2 (insulin receptor substrate 2)
- ISL1 (ISL LIM homeobox 1)
- JAK2 (Janus kinase 2)
- LRRC8A (leucine rich repeat containing 8 VRAC subunit A)
- MCU (mitochondrial calcium uniporter)
- MLXIPL (MLX interacting protein like)
- MRGPRE (MAS related GPR family member E)
- MYRIP (myosin VIIA and Rab interacting protein)
- NADK (NAD kinase)
- NEUROD1 (neuronal differentiation 1)
- NKX6-1 (NK6 homeobox 1)
- NLGN2 (neuroligin 2)
- NMU (neuromedin U)
- NNAT (neuronatin)
- NR0B2 (nuclear receptor subfamily 0 group B member 2)
- NR1H4 (nuclear receptor subfamily 1 group H member 4)
- OR51E2 (olfactory receptor family 51 subfamily E member 2)
- OSBP (oxysterol binding protein)
- OXCT1 (3-oxoacid CoA-transferase 1)
- PCK2 (phosphoenolpyruvate carboxykinase 2, mitochondrial)
- PDX1 (pancreatic and duodenal homeobox 1)
- PLA2G6 (phospholipase A2 group VI)
- PPARD (peroxisome proliferator activated receptor delta)
- PPARG (peroxisome proliferator activated receptor gamma)
- PPP3CB (protein phosphatase 3 catalytic subunit beta)
- PRKACA (protein kinase cAMP-activated catalytic subunit alpha)
- PRKACB (protein kinase cAMP-activated catalytic subunit beta)
- PRKACG (protein kinase cAMP-activated catalytic subunit gamma)
- PRKCA (protein kinase C alpha)
- PRKN (parkin RBR E3 ubiquitin protein ligase)
- PSMD9 (proteasome 26S subunit, non-ATPase 9)
- PTPN23 (protein tyrosine phosphatase non-receptor type 23)
- RAC1 (Rac family small GTPase 1)
- RAPGEF3 (Rap guanine nucleotide exchange factor 3)
- RAPGEF4 (Rap guanine nucleotide exchange factor 4)
- RBP4 (retinol binding protein 4)
- RFX6 (regulatory factor X6)
- RPH3AL (rabphilin 3A like (without C2 domains))
- SIRT3 (sirtuin 3)
- SIRT6 (sirtuin 6)
- SLC2A2 (solute carrier family 2 member 2)
- SLC30A8 (solute carrier family 30 member 8)
- SOX4 (SRY-box transcription factor 4)
- STX4 (syntaxin 4)
- SYBU (syntabulin)
- TARDBP (TAR DNA binding protein)
- TCF7L2 (transcription factor 7 like 2)
- TLR2 (toll like receptor 2)
- TLR4 (toll like receptor 4)
- TM7SF3 (transmembrane 7 superfamily member 3)
- TMEM181 (transmembrane protein 181)
- TRPA1 (transient receptor potential cation channel subfamily A member 1)
- TRPM4 (transient receptor potential cation channel subfamily M member 4)
- TRPM5 (transient receptor potential cation channel subfamily M member 5)
- TUNAR (transmembrane neural differentiation associated intracellular calcium regulator)
- UCN3 (urocortin 3)
- VPS35 (VPS35 retromer complex component)
- WLS (Wnt ligand secretion mediator)
